GO term: multicellular organismal-level water homeostasis
Species: Aspergillus nidulans FGSC A4
Database: Gene Ontology annotations
Description: A chemical homeostatic process involved in the maintenance of a steady state level of water within extracellular body fluids, such as blood, xylem or phloem, of a multicellular organism. This is distinct from maintenance of cellular homeostasis, which occurs within a cell.
Identifier: GO:0050891
Synonyms: multicellular organismal water homeostasis
Parent terms: is a regulation of body fluid levels; is a multicellular organismal-level chemical homeostasis
Aspect: biological process
Evidence codes: IEA electronic annotation

Genes annotated directly (1):
- flbD (protein flbD): involved in, IEA
